# mesothoracic leg mechanosensory bristle

Organism: Drosophila melanogaster
Source: Alliance of Genome Resources curated wild-type expression

Any chaeta that is a part of the mesothoracic leg and is involved in the detection of mechanical stimuli.

Genes expressed here (1):
- Gr68a (Gustatory receptor 68a): (adult stage, in situ reporter) PMID:18802468

Further genes annotated to more specific terms (1):
Ir52a

Identifier: FBbt:00048083
Parent terms: is a mesothoracic bristle; is a mesothoracic leg sensillum; is a leg mechanosensory bristle
Child terms with annotated genes: mesothoracic tarsal bristle (1)
